Organism: Drosophila melanogaster
Source: Gene Ontology annotations
Aspect: cellular component
Evidence codes: IBA biological aspect of ancestor

Genes annotated directly (2):
- CG13074 (uncharacterized protein): is active in, IBA
- CG15701 (uncharacterized protein): is active in, IBA

Further genes annotated to more specific terms (91):
- Arl6 (ADP ribosylation factor-like 6)
- BBS1 (Bardet-Biedl syndrome 1)
- btv (beethoven)
- Bug22 (Basal body up regulated gene 22)
- Cby (Chibby)
- Ccdc114 (Coiled-coil domain containing protein 114)
- CCDC151 (Coiled-coil domain containing protein 151)
- Ccdc39 (Coiled-coil domain containing protein 39)
- CG10064 (uncharacterized protein)
- CG10510 (uncharacterized protein)
- CG10839 (uncharacterized protein)
- CG10859 (uncharacterized protein)
- CG10958 (uncharacterized protein)
- CG12395 (uncharacterized protein)
- CG12885 (uncharacterized protein)
- CG13032 (uncharacterized protein)
- CG13202 (uncharacterized protein)
- CG13436 (uncharacterized protein)
- CG13502 (uncharacterized protein)
- CG13693 (uncharacterized protein)
- CG13930 (uncharacterized protein)
- CG14367 (uncharacterized protein)
- CG15143 (uncharacterized protein)
- CG15144 (uncharacterized protein)
- CG15145 (uncharacterized protein)
- CG15429 (uncharacterized protein)
- CG1571 (uncharacterized protein)
- CG16719 (uncharacterized protein)
- CG16984 (uncharacterized protein)
- CG17118 (uncharacterized protein)
- CG17450 (uncharacterized protein)
- CG17687 (uncharacterized protein)
- CG18335 (uncharacterized protein)
- CG18336 (uncharacterized protein)
- CG30259 (uncharacterized protein)
- CG3085 (uncharacterized protein)
- CG32086 (uncharacterized protein)
- CG32819 (uncharacterized protein)
- CG32820 (uncharacterized protein)
- CG3339 (uncharacterized protein)
- CG33489 (uncharacterized protein)
- CG33490 (uncharacterized protein)
- CG34107 (uncharacterized protein)
- CG34124 (uncharacterized protein)
- CG3769 (uncharacterized protein)
- CG42699 (uncharacterized protein)
- CG4712 (uncharacterized protein)
- CG4714 (uncharacterized protein)
- CG4970 (uncharacterized protein)
- CG6652 (uncharacterized protein)
- CG7131 (uncharacterized protein)
- CG9313 (uncharacterized protein)
- Dhc1 (Dynein heavy chain 1)
- Dhc16F (Dynein heavy chain at 16F)
- Dhc36C (Dynein heavy chain at 36C)
- Dhc62B (Dynein heavy chain at 62B)
- Dhc93AB (Dynein heavy chain at 93AB)
- Dhc98D (Dynein heavy chain at 89D)
- Dic61B (Dynein intermediate chain at 61B)
- dj (don juan)
- Dnah3 (dynein, axonemal, heavy chain 3)
- Dnai2 (dynein, axonemal, intermediate chain 2)
- Dnali1 (Dynein axonemal light intermediate chain 1)
- dtr (defective transmitter release)
- Efhc1.1 (EF-hand domain containing 1.1)
- Efhc1.2 (EF-hand domain containing 1.2)
- frtz (fritz)
- IFT54 (Intraflagellar transport 54)
- Kap3 (Kinesin associated protein 3)
- kl-2 (male fertility factor kl2)
- kl-3 (male fertility factor kl3)
- kl-5 (male fertility factor kl5)
- l(2)41Ab (lethal (2) 41Ab)
- lobo (lost boys)
- mlt (mulet)
- mmm (missing minor mitochondria)
- nmdyn-D7 (nmdyn-D7)
- ODA-Dnal1 (Outer dynein arm dynein axonemal light chain 1)
- Oseg2 (Outer segment 2)
- Oseg4 (Outer segment 4)
- pav (pavarotti)
- rempA (reduced mechanoreceptor potential A)
- robl (roadblock)
- Rsph4a (Radial spoke head protein 4a)
- Rsph9 (Radial spoke head protein 9)
- Sdb (SAXO downstream of blistered)
- Tektin-A (Tektin A)
- Tektin-C (Tektin C)
- Ttc30 (Tetratricopeptide repeat domain 30)
- TTLL3A (Tubulin tyrosine ligase-like 3A)
- TTLL3B (Tubulin tyrosine ligase-like 3B)

GO term: ciliary plasm
All of the contents of a cilium, excluding the plasma membrane surrounding the cilium.
Identifier: GO:0097014
Synonyms: cilium plasm
Parent terms: is a cytoplasm; part of cilium
Child terms with annotated genes: axoneme (91)
